# iodide transport

Organism: Bos taurus
Source: Gene Ontology annotations
Aspect: biological process
Evidence codes: IEA electronic annotation

The directed movement of iodide into, out of or within a cell, or between cells, by means of some agent such as a transporter or pore.

Genes annotated directly: involved in, IEA (5):
- SLC5A5 (solute carrier family 5 member 5)
- SLC26A4 (solute carrier family 26 member 4)
- ANO1 (anoctamin 1)
- SLC26A7 (solute carrier family 26 member 7)
- KCNQ1 (potassium voltage-gated channel subfamily Q member 1)

Further genes annotated to more specific terms (1):
SLC5A6

Identifier: GO:0015705
Parent terms: is a monoatomic anion transport; is a inorganic anion transport
Child terms with annotated genes: iodide transmembrane transport (2)
